# FOXP1 (forkhead box P1) (part 8 of 8)

Organism: Homo sapiens
Source: GTRD 20.06
Method: at least one ChIP-seq meta-cluster of the factor in the promoter, -1000 to +100 bp from the transcription start site

Bound genes, continued:
SPTB, SPTBN1, SPTBN2, SPTBN4, SPTBN5, SPTLC1, SPTLC2, SPTY2D1, SQLE, SQLE-DT, SQOR, SQSTM1, SRA1, SRARP, SRBD1, SRC, SRCAP, SRCAP-AS1, SRCIN1, SRD5A1, SRD5A3, SRD5A3-AS1, SREBF1, SREBF2, SREK1,
SREK1IP1, SRF, SRFBP1, SRGAP1, SRGAP2, SRGAP2B, SRGAP2C, SRGAP3, SRGN, SRI, SRM, SRP14, SRP14-DT, SRP14P2, SRP19, SRP54, SRP68, SRP72, SRP72P1, SRP72P2, SRP9, SRPK1, SRPK2, SRPK2P1, SRPK3,
SRPRA, SRPRB, SRR, SRRD, SRRM1, SRRM2, SRRM2-AS1, SRRM3, SRRM5, SRRT, SRSF1, SRSF10, SRSF11, SRSF2, SRSF3, SRSF4, SRSF5, SRSF6, SRSF7, SRSF8, SRSF9, SRXN1, SS18, SS18L1, SS18L2,
SSB, SSBP1, SSBP2, SSBP3, SSBP4, SSC4D, SSH1, SSH2, SSNA1, SSPN, SSR1, SSR2, SSR3, SSR4, SSR4P1, SSRP1, SST, SSTR2, SSTR5, SSTR5-AS1, SSU72, SSU72-AS1, SSUH2, SSX2IP, ST13,
ST18, ST20, ST20-MTHFS, ST3GAL1, ST3GAL2, ST3GAL3, ST3GAL4, ST3GAL5, ST3GAL6, ST6GAL1, ST6GAL2, ST6GALNAC2, ST6GALNAC3, ST6GALNAC4, ST6GALNAC6, ST7-AS1, ST7-OT4, ST7L, ST8SIA1, ST8SIA3, ST8SIA4, ST8SIA6, ST8SIA6-AS1, STAB1, STAC2,
STAG1, STAG1-DT, STAG2, STAG3, STAG3L3, STAG3L4, STAG3L5P, STAM, STAM-DT, STAM2, STAMBP, STAMBPL1, STAP1, STAP2, STAR, STARD10, STARD3, STARD3NL, STARD4, STARD4-AS1, STARD6, STARD7, STARD9, STAT1, STAT2,
STAT3, STAT4-AS1, STAT5B, STAT6, STAU1, STAU2, STAU2-AS1, STC2, STEAP1, STEAP2, STEAP2-AS1, STEEP1, STH, STIL, STIM1, STIM1-AS1, STIM2, STIM2-AS1, STIMATE, STIMATE-MUSTN1, STING1, STIP1, STK10, STK11, STK11IP,
STK16, STK17A, STK17B, STK24, STK25, STK26, STK3, STK31, STK32B, STK32C, STK33, STK35, STK36, STK38, STK38L, STK4, STK4-DT, STK40, STKLD1, STMN1, STMN3, STMND1, STMP1, STN1, STOM,
STOML1, STOML2, STON1-GTF2A1L, STON2, STOX1, STOX2, STPG1, STPG2, STRA6, STRADA, STRADB, STRAP, STRBP, STRIP1, STRIP2, STRIT1, STRN, STRN3, STRN4, STT3A, STT3A-AS1, STT3B, STUB1, STUB1-DT, STUM,
STX10, STX11, STX12, STX16, STX16-NPEPL1, STX17, STX18, STX18-AS1, STX19, STX1A, STX1B, STX2, STX3, STX4, STX5-DT, STX6, STX7, STX8, STXBP1, STXBP2, STXBP3, STXBP4, STXBP5, STXBP5-AS1, STXBP5L,
STXBP6, STYK1, STYX, STYXL1, STYXL2, SUB1, SUCLA2, SUCLA2-AS1, SUCLG1, SUCLG2, SUCLG2-DT, SUCO, SUDS3, SUFU, SUGCT, SUGP1, SUGP2, SUGT1, SUGT1-DT, SUGT1P3, SUGT1P4-STRA6LP, SUGT1P4-STRA6LP-CCDC180, SULF1, SULF2, SULT1A1,
SULT1A2, SULT1E1, SULT2A1, SULT6B1, SUMF2, SUMO1, SUMO2, SUMO2P15, SUMO2P19, SUMO3, SUN1, SUN2, SUN3, SUN5, SUOX, SUPT16H, SUPT20H, SUPT3H, SUPT4H1, SUPT5H, SUPT6H, SUPT7L, SUPV3L1, SURF1, SURF2,
SURF4, SURF6, SUSD1, SUSD3, SUSD4, SUSD6, SUV39H2, SUZ12, SV2B, SVBP, SVEP1, SVIL, SVIP, SVOP, SWAP70, SWI5, SWSAP1, SWT1, SYAP1, SYBU, SYCE1L, SYCE2, SYCE3, SYCP2, SYCP3,
SYDE2, SYF2, SYK, SYMPK, SYN1, SYN2, SYN3, SYNC, SYNCRIP, SYNE1, SYNE2, SYNE3-AS1, SYNE4, SYNGAP1, SYNGR1, SYNGR2, SYNGR3, SYNGR4, SYNJ1, SYNJ2, SYNJ2BP, SYNJ2BP-COX16, SYNM, SYNPO2, SYNPO2L-AS1,
SYNPR, SYNRG, SYP, SYPL1, SYPL1P2, SYS1, SYS1-DBNDD2, SYT1, SYT11, SYT12, SYT13, SYT14, SYT16, SYT17, SYT3, SYT4, SYT5, SYT7, SYT8, SYT9-AS1, SYTL1, SYTL2, SYTL3, SYTL5, SYVN1,
SZRD1, SZT2, TAB1, TAB2, TAB3, TAC4, TACC1, TACC2, TACC3, TACO1, TACR1-AS1, TACR2, TADA1, TADA2A, TADA2B, TADA3, TAF1, TAF10, TAF11, TAF12, TAF13, TAF15, TAF1A, TAF1A-AS1, TAF1B,
TAF1C, TAF1D, TAF2, TAF3, TAF4, TAF4B, TAF5, TAF5L, TAF6, TAF6L, TAF7, TAF7L, TAF8, TAF9, TAF9B, TAFA2, TAFA4, TAFA5, TAFAZZIN, TAGAP, TAGAP-AS1, TAGLN2, TAL2, TALDO1, TAMALIN,
TAMM41, TANC1, TANGO2, TANGO6, TANK, TAOK2, TAOK3, TAP1, TAP2, TAPBP, TAPBPL, TAPT1, TAPT1-AS1, TARBP1, TARBP2, TARDBP, TARID, TARS1, TARS2, TARS3, TAS1R1, TAS1R3, TAS2R19, TAS2R2, TAS2R30,
TAS2R62P, TASL, TASOR, TASOR2, TASP1, TAT-AS1, TATDN1, TATDN2, TATDN3, TAX1BP1, TAX1BP1-AS1, TAX1BP3, TBC1D1, TBC1D10A, TBC1D10B, TBC1D10C, TBC1D12, TBC1D13, TBC1D14, TBC1D15, TBC1D16, TBC1D17, TBC1D19, TBC1D2, TBC1D20,
TBC1D22A, TBC1D22B, TBC1D23, TBC1D24, TBC1D25, TBC1D29P, TBC1D2B, TBC1D30, TBC1D31, TBC1D32, TBC1D4, TBC1D5, TBC1D8, TBC1D8-AS1, TBC1D8B, TBC1D9, TBC1D9-AS1, TBC1D9B, TBCA, TBCB, TBCC, TBCCD1, TBCD, TBCEL, TBCK,
TBILA, TBK1, TBKBP1, TBL1X, TBL1XR1, TBL1YP1, TBL2, TBL3, TBP, TBPL1, TBR1, TBX1, TBX10, TBX15, TBX18, TBX2, TBX21, TBX3, TBX6, TBXA2R, TBXAS1, TC2N, TCAF1, TCAIM, TCAM1P,
TCEA1, TCEA2, TCEAL1, TCEAL3, TCEAL4, TCEAL8, TCEANC, TCEANC2, TCERG1, TCERG1L, TCERG1P2, TCF12, TCF19, TCF20, TCF25, TCF3, TCF4, TCF7, TCF7L1, TCF7L1-IT1, TCF7L2, TCFL5, TCHP, TCIM, TCIRG1,
TCL1A, TCN1, TCN2, TCOF1, TCP1, TCP11, TCP11L1, TCP11L2, TCTA, TCTN1, TCTN2, TCTN3, TDG, TDP1, TDP2, TDRD10, TDRD3, TDRD6, TDRD7, TDRD9, TDRKH, TDRKH-AS1, TDRP, TEAD1, TEAD2,
TEAD3, TEAD4, TEC, TECPR1, TECPR2, TECR, TEDC1, TEDC2, TEDC2-AS1, TEF, TEFM, TEKT3, TEKT4, TEKTL1, Telomerase-vert, TEN1, TEN1-CDK3, TENM2, TENM3, TENM4, TENT2, TENT4A, TENT4B, TENT5A, TENT5C,
TENT5C-DT, TEP1, TEPSIN, TERC, TERF1, TERF2, TES, TESC, TESK1, TESK2, TESMIN, TESPA1, TET1, TET2, TET3, TEX10, TEX14, TEX2, TEX22, TEX261, TEX264, TEX30, TEX36, TEX38, TEX44,
TEX48, TEX53, TEX55, TEX9, TF, TFAM, TFAP2A, TFAP2C, TFAP2E-AS1, TFAP4, TFB1M, TFB2M, TFCP2, TFDP1, TFDP2, TFEB, TFEC, TFF1, TFF3, TFG, TFIP11, TFIP11-DT, TFPI, TFPT, TFR2,
TFRC, TG, TGDS, TGFA, TGFB1, TGFB2, TGFBI, TGFBR2, TGFBR3, TGIF1, TGIF2, TGIF2-RAB5IF, TGILR, TGM2, TGM4, TGM5, TGOLN2, TGS1, THADA, THAP1, THAP10, THAP12, THAP2, THAP3, THAP4,
THAP5, THAP6, THAP7, THAP7-AS1, THAP8, THAP9, THAP9-AS1, THBS1, THBS3, THBS3-AS1, THBS4, THBS4-AS1, THEM4, THEM5, THEM6, THEMIS2, THG1L, THNSL1, THOC1, THOC2, THOC3, THOC5, THOC6, THOC7, THOP1,
THRA, THRAP3, THSD4, THTPA, THUMPD1, THUMPD2, THUMPD3, THUMPD3-AS1, THYN1, TIA1, TIAL1, TIAM1, TIAM1-AS1, TIAM2, TICAM1, TICAM2, TICRR, TIE1, TIFA, TIGAR, TIGD1, TIGD2, TIGD3, TIGD4, TIGD5,
TIGD6, TIGIT, TIMCC, TIMELESS, TIMM10, TIMM10B, TIMM13, TIMM17B, TIMM21, TIMM22, TIMM23, TIMM23B, TIMM29, TIMM44, TIMM50, TIMM8A, TIMM8B, TIMM9, TIMMDC1, TIMP1, TIMP2, TIMP3, TINAG, TINAGL1, TINF2,
TIPARP, TIPE1, TIPE2, TIPIN, TIPRL, TJAP1, TJP1, TJP2, TJP3, TK1, TK2, TKFC, TKT, TKTL1, TLCD1, TLCD3B, TLCD4, TLCD5, TLDC2, TLE1, TLE1-DT, TLE2, TLE3, TLE4, TLE5,
TLE6, TLK1, TLK2, TLL1, TLL2, TLN1, TLN2, TLNRD1, TLR1, TLR3, TLR4, TLR5, TLR6, TLR7, TM2D1, TM2D2, TM2D3, TM4SF1, TM4SF1-AS1, TM4SF19-AS1, TM4SF4, TM4SF5, TM7SF2, TM7SF3, TM9SF1,
TM9SF2, TM9SF3, TM9SF4, TMA16, TMA7, TMA7B, TMBIM1, TMBIM4, TMBIM6, TMC1, TMC4, TMC5, TMC6, TMC7, TMC8, TMCC1, TMCC1-DT, TMCC2, TMCC3, TMCO1, TMCO5A, TMCO6, TMED1, TMED10, TMED2,
TMED4, TMED5, TMED7, TMED7-TICAM2, TMED8, TMED9, TMEM101, TMEM102, TMEM105, TMEM106A, TMEM106B, TMEM106C, TMEM107, TMEM108, TMEM109, TMEM109-DT, TMEM11, TMEM11-DT, TMEM114, TMEM115, TMEM116, TMEM117, TMEM120B, TMEM121, TMEM121B,
TMEM123, TMEM123-DT, TMEM126A, TMEM126B, TMEM127, TMEM128, TMEM129, TMEM130, TMEM131, TMEM131L, TMEM132A, TMEM132B, TMEM134, TMEM135, TMEM138, TMEM140, TMEM141, TMEM143, TMEM144, TMEM147, TMEM147-AS1, TMEM14A, TMEM14B, TMEM14B-DT, TMEM14C,
TMEM150A, TMEM150B, TMEM154, TMEM156, TMEM158, TMEM160, TMEM161A, TMEM161B, TMEM161B-DT, TMEM163, TMEM164, TMEM165, TMEM167A, TMEM167B, TMEM167B-DT, TMEM168, TMEM169, TMEM17, TMEM170A, TMEM170B, TMEM175, TMEM177, TMEM178B, TMEM179, TMEM179B,
TMEM18, TMEM18-DT, TMEM181, TMEM183A, TMEM184A, TMEM184B, TMEM184B-AS1, TMEM185A, TMEM185B, TMEM186, TMEM187, TMEM191A, TMEM191B, TMEM192, TMEM198, TMEM198B, TMEM200A, TMEM200B, TMEM201, TMEM203, TMEM204, TMEM205, TMEM208, TMEM209, TMEM210,
TMEM212, TMEM214, TMEM216, TMEM217, TMEM219, TMEM220, TMEM220-AS1, TMEM221, TMEM222, TMEM223, TMEM229B, TMEM230, TMEM231, TMEM232, TMEM234, TMEM237, TMEM238, TMEM242, TMEM243, TMEM245, TMEM248, TMEM25, TMEM250, TMEM253, TMEM254,
TMEM255A, TMEM255B, TMEM256, TMEM258, TMEM259, TMEM260, TMEM263, TMEM263-DT, TMEM266, TMEM267, TMEM268, TMEM271, TMEM272, TMEM273, TMEM277P, TMEM30A-DT, TMEM33, TMEM35B, TMEM37, TMEM38A, TMEM38B, TMEM39A, TMEM39B, TMEM40, TMEM41A,
TMEM41B, TMEM42, TMEM43, TMEM44, TMEM45A, TMEM47, TMEM50A, TMEM50B, TMEM51, TMEM51-AS1, TMEM52, TMEM52B, TMEM53, TMEM54, TMEM59, TMEM60, TMEM62, TMEM63A, TMEM63B, TMEM63C, TMEM64, TMEM65, TMEM67, TMEM68, TMEM69,
TMEM70, TMEM74B, TMEM79, TMEM80, TMEM82, TMEM86B, TMEM87A, TMEM87B, TMEM8B, TMEM9, TMEM91, TMEM94, TMEM97, TMEM97P1, TMEM98, TMEM9B, TMF1, TMIGD1, TMIGD3, TMOD1, TMOD2, TMOD3, TMOD4, TMPO, TMPO-AS1,
TMPOP2, TMPPE, TMPRSS11B, TMPRSS13, TMPRSS15, TMPRSS3, TMPRSS4, TMPRSS6, TMPRSS9, TMSB10, TMSB15B, TMSB4X, TMSB4XP4, TMT1A, TMT1B, TMTC1, TMTC2, TMTC3, TMTC4, TMUB1, TMUB2, TMX1, TMX2, TMX2-CTNND1, TMX3,
TMX4, TNF, TNFAIP1, TNFAIP2, TNFAIP3, TNFAIP8, TNFRSF10A, TNFRSF10A-DT, TNFRSF10B, TNFRSF10B-AS1, TNFRSF10C, TNFRSF11A, TNFRSF11B, TNFRSF12A, TNFRSF13B, TNFRSF13C, TNFRSF14, TNFRSF17, TNFRSF18, TNFRSF19, TNFRSF1A, TNFRSF21, TNFRSF8, TNFRSF9, TNFSF10,
TNFSF11, TNFSF12, TNFSF13, TNFSF13B, TNFSF14, TNFSF15, TNFSF4, TNFSF8, TNFSF9, TNIK, TNIP1, TNIP2, TNIP3, TNK1, TNK2, TNKS, TNKS2, TNKS2-DT, TNNC2, TNNI1, TNNI2, TNNT1, TNNT2, TNPO1, TNPO2,
TNPO3, TNR, TNRC18, TNRC6A, TNRC6B, TNRC6C, TNRC6C-AS1, TNS1, TNS2, TNS2-AS1, TNS3, TOB1, TOB1-AS1, TOB2, TOE1, TOGARAM1, TOGARAM2, TOLLIP, TOLLIP-DT, TOM1, TOM1L1, TOM1L2, TOMM20, TOMM20L, TOMM22,
TOMM34, TOMM40, TOMM40L, TOMM5, TOMM6, TOMM7, TOMM70, TONSL, TOP1, TOP1MT, TOP2A, TOP2B, TOP3A, TOP3B, TOP6BL, TOPBP1, TOPORS, TOR1A, TOR1AIP1, TOR1AIP2, TOR1B, TOR2A, TOR3A, TOR4A, TOX,
TOX-DT, TOX3, TOX4, TP53, TP53BP1, TP53BP2, TP53I11, TP53I13, TP53I3, TP53INP1, TP53INP2, TP53RK, TP53TG1, TP63, TP73, TPBG, TPCN1, TPCN2, TPD52, TPD52L1, TPD52L2, TPGS1, TPGS2, TPH2, TPI1,
TPI1P2, TPK1, TPM1, TPM3, TPM3P9, TPM4, TPMT, TPP1, TPP2, TPPP, TPPP3, TPR, TPRA1, TPRG1, TPRG1L, TPRG1LP1, TPRKB, TPRN, TPRXL, TPST1, TPST2, TPT1, TPTE2-AS1, TPX2, TRA2A,
TRA2B, TRABD, TRABD-AS1, TRABD2B, TRADD, TRAF1, TRAF3, TRAF3IP2, TRAF3IP2-AS1, TRAF3IP3, TRAF4, TRAF5, TRAF6, TRAF7, TRAFD1, TRAIP, TRAJ1, TRAJ11, TRAJ12, TRAJ20, TRAJ21, TRAJ26, TRAJ34, TRAJ35, TRAJ41,
TRAJ42, TRAJ44, TRAJ49, TRAJ54, TRAJ55, TRAJ61, TRAJ8, TRAJ9, TRAK1, TRAK2, TRAM1, TRAM1L1, TRAM2, TRAM2-AS1, TRANK1, TRAP1, TRAPPC10, TRAPPC11, TRAPPC12, TRAPPC13, TRAPPC14, TRAPPC2, TRAPPC2B, TRAPPC2L, TRAPPC3,
TRAPPC4, TRAPPC5, TRAPPC6A, TRAPPC6B, TRAPPC8, TRAPPC9, TRAV10, TRAV12-2, TRAV13-1, TRAV13-2, TRAV14DV4, TRAV16, TRAV17, TRAV18, TRAV2, TRAV20, TRAV22, TRAV25, TRAV3, TRAV32, TRAV35, TRAV36DV7, TRAV40, TRAV41, TRAV6,
TRAV8-1, TRAV8-2, TRAV8-3, TRAV8-4, TRAV8-6, TRAV9-2, TRBC2, TRBJ2-1, TRBJ2-2, TRBV13, TRBV14, TRBV16, TRBV2, TRBV20-1, TRBV20OR9-2, TRBV27, TRBV28, TRBV29-1, TRBV29OR9-2, TRBV30, TRBV8-1, TRBV9, TRCG1P, TRCR1, TRD-AS1,
TRDMT1, TREM1, TREML2, TRERF1, TREX1, TREX2, TRG-AS1, TRGC1, TRGJP2, TRGV1, TRGV2, TRGV3, TRGV4, TRGV5, TRGV5P, TRGV7, TRGV8, TRGV9, TRHDE, TRIAP1, TRIB1, TRIB2, TRIB3, TRIM11, TRIM13,
TRIM14, TRIM15, TRIM16, TRIM2, TRIM21, TRIM22, TRIM23, TRIM24, TRIM25, TRIM26, TRIM27, TRIM28, TRIM29, TRIM3, TRIM31, TRIM31-AS1, TRIM32, TRIM33, TRIM34, TRIM35, TRIM36, TRIM37, TRIM38, TRIM39, TRIM4,
TRIM40, TRIM41, TRIM44, TRIM45, TRIM46, TRIM47, TRIM5, TRIM50, TRIM52, TRIM54, TRIM55, TRIM56, TRIM58, TRIM59, TRIM59-IFT80, TRIM6, TRIM6-TRIM34, TRIM61, TRIM62, TRIM65, TRIM67, TRIM68, TRIM69, TRIM74, TRIM8,
TRIO, TRIOBP, TRIP10, TRIP11, TRIP12, TRIP13, TRIP4, TRIP6, TRIQK, TRIR, TRIT1, TRMO, TRMT1, TRMT10A, TRMT10B, TRMT10C, TRMT11, TRMT112, TRMT13, TRMT1L, TRMT2A, TRMT2B, TRMT44, TRMT5, TRMT6,
TRMT61A, TRMT61B, TRMU, TRNAU1AP, TRNP1, TRNT1, TROAP, TRPC1, TRPC2, TRPC4, TRPC4AP, TRPC6P5, TRPC7, TRPM3, TRPM7, TRPM8, TRPT1, TRPV1, TRPV2, TRPV3, TRUB1, TRUB2, TSACC, TSC1, TSC2,
TSC22D1, TSC22D1-AS1, TSC22D2, TSC22D3, TSC22D4, TSEN15, TSEN2, TSEN34, TSEN54, TSFM, TSG101, TSGA10, TSGA10IP, TSHR, TSHZ1, TSHZ2, TSKU, TSKU-AS1, TSLIG1, TSLIG2, TSLIG3B, TSLIG3C, TSN, TSNARE1, TSNAX,
TSNAX-DISC1, TSNAX-DT, TSNAXIP1, TSPAN1, TSPAN10, TSPAN12, TSPAN13, TSPAN14, TSPAN15, TSPAN17, TSPAN18, TSPAN19, TSPAN3, TSPAN31, TSPAN32, TSPAN33, TSPAN4, TSPAN5, TSPAN6, TSPAN8, TSPAN9, TSPEAR-AS1, TSPOAP1, TSPOAP1-AS1, TSPYL1,
TSPYL2, TSPYL4, TSR1, TSR2, TSR3, TSSC4, TSSK3, TSSK4, TSSK6, TST, TSTD1, TSTD2, TSTD3, TTBK1, TTBK2, TTC1, TTC13, TTC14, TTC14-DT, TTC16, TTC17, TTC19, TTC21A, TTC21B, TTC22,
TTC23, TTC23L, TTC23L-AS1, TTC24, TTC27, TTC28, TTC28-AS1, TTC3, TTC31, TTC32, TTC33, TTC34, TTC36-AS1, TTC38, TTC39A, TTC39B, TTC39C, TTC4, TTC41P, TTC5, TTC6, TTC7A, TTC7B, TTC7B-AS1, TTC8,
TTC9, TTC9B, TTC9C, TTF1, TTF2, TTI1, TTI2, TTK, TTL, TTLL1, TTLL11, TTLL12, TTLL13, TTLL3, TTLL4, TTLL5, TTLL6, TTLL7, TTLL9, TTPAL, TTR, TTTY15, TTYH1, TTYH2, TTYH3,
TUB, TUBA1A, TUBA1B, TUBA1C, TUBA3FP, TUBA4A, TUBA4B, TUBA8, TUBAP2, TUBB, TUBB2A, TUBB2B, TUBB3, TUBB4A, TUBB4B, TUBB6, TUBB8, TUBB8P1, TUBBP1, TUBBP6, TUBD1, TUBE1, TUBG1, TUBG1P, TUBG2,
TUBGCP2, TUBGCP3, TUBGCP4, TUBGCP5, TUBGCP6, TUFM, TUFT1, TUG1, TULP3, TULP4, TUSC2, TUSC3, TUT1, TUT4, TUT7, TVP23A, TVP23B, TVP23C, TVP23C-CDRT4, TWF1, TWF2, TWF2-DT, TWNK, TWSG1, TWSG1-DT,
TXK, TXLNA, TXLNB, TXLNG, TXLNGY, TXN, TXN2, TXNDC11, TXNDC12, TXNDC15, TXNDC16, TXNDC17, TXNDC5, TXNDC9, TXNIP, TXNL1, TXNL1P1, TXNL4A, TXNL4B, TXNRD1, TXNRD2, TYK2, TYMP, TYMS, TYRO3,
TYSND1, TYW1, TYW1B, TYW2, TYW3, TYW5, TZMP1, U2AF1, U2AF1L4, U2AF2, U2SURP, U2SURP-AS1, U4, U47924.1, U47924.2, U62631.1, U8, U91324.1, UACA, UAP1, UAP1L1, UBA1, UBA2, UBA3, UBA5,
UBA52, UBA6, UBA6-DT, UBA7, UBAC1, UBAC2, UBAC2-AS1, UBALD1, UBALD2, UBAP1, UBAP2, UBAP2L, UBASH3B, UBB, UBC, UBE2A, UBE2B, UBE2C, UBE2D1, UBE2D2, UBE2D3, UBE2D4, UBE2E1, UBE2E2, UBE2E2-DT,
UBE2E3, UBE2F, UBE2F-SCLY, UBE2G1, UBE2G2, UBE2H, UBE2I, UBE2J1, UBE2J2, UBE2K, UBE2L3, UBE2L5, UBE2L6, UBE2M, UBE2N, UBE2O, UBE2Q1, UBE2Q1-AS1, UBE2Q2, UBE2Q2P1, UBE2Q2P13, UBE2Q2P2, UBE2Q2P6, UBE2Q2P7, UBE2QL1,
UBE2R2, UBE2R2-AS1, UBE2S, UBE2T, UBE2U, UBE2V1, UBE2V1P4, UBE2V1P7, UBE2V2, UBE2W, UBE2Z, UBE3A, UBE3B, UBE3C, UBE3D, UBE4A, UBE4B, UBFD1, UBIAD1, UBL3, UBL5, UBL7, UBL7-DT, UBLCP1, UBN1,
UBN2, UBOX5, UBP1, UBQLN1, UBQLN1-AS1, UBQLN4, UBR1, UBR2, UBR3, UBR4, UBR5, UBR7, UBTD1, UBTD2, UBTF, UBXN1, UBXN11, UBXN2A, UBXN2B, UBXN4, UBXN6, UBXN7, UBXN7-AS1, UBXN8, UCHL1,
UCHL1-DT, UCHL3, UCHL5, UCK1, UCK2, UCKL1, UCN, UCP2, UCP3, UEVLD, UFC1, UFD1, UFD1-AS1, UFL1, UFM1, UFSP1, UFSP2, UGCG, UGDH, UGDH-AS1, UGGT1, UGGT2, UGP2, UGT1A9, UGT2A3,
UGT2B10, UGT2B11, UGT2B11-AS1, UGT2B28, UGT2B4, UGT2B7, UGT3A1, UGT8, UHMK1, UHRF2, UICLM, UIMC1, ULBP1, ULBP2, ULBP3, ULK1, ULK2, ULK3, ULK4, UMAD1, UMODL1, UMPS, UNC119, UNC119B, UNC13A,
UNC13B, UNC13C, UNC13D, UNC45A, UNC45B, UNC50, UNC5B, UNC5B-AS1, UNC5CL, UNC5D, UNC79, UNC80, UNC93B1, UNG, UNK, UNKL, UNKL-AS1, UPF1, UPF2, UPF3A, UPF3B, UPP1, UPP2, UPP2-IT1, UPRT,
UQCC1, UQCC2, UQCC3, UQCC4, UQCC5, UQCC6, UQCR10, UQCR11, UQCRB, UQCRB-AS1, UQCRC1, UQCRC2, UQCRFS1-DT, UQCRH, UQCRQ, URAHP, URB1, URB2, URGCP, URI1, URM1, UROD, UROS, USB1, USE1,
USF1, USF2, USF3, USH1C, USH1G, USHBP1, USO1, USP1, USP10, USP11, USP12, USP13, USP14, USP15, USP16, USP17L24, USP18, USP19, USP2, USP2-AS1, USP20, USP21, USP22, USP24, USP24P1,
USP25, USP27X, USP27X-DT, USP28, USP3, USP3-AS1, USP30, USP31, USP32, USP33, USP34, USP34-DT, USP35, USP36, USP37, USP38, USP38-DT, USP39, USP4, USP40, USP42, USP43, USP44, USP45, USP47,
USP48, USP49, USP5, USP51, USP53, USP54, USP6NL, USP7, USP7-AS1, USP8, USP8P1, USP9X, USPL1, UST, UTP11, UTP14A, UTP15, UTP18, UTP20, UTP23, UTP25, UTP3, UTP4, UTP6, UTRN,
UTS2B, UTY, UVRAG, UVSSA, UXS1, UXT, UXT-AS1, VAC14, VAMP1, VAMP2, VAMP3, VAMP4, VAMP7, VAMP8, VANGL2, VAPA, VAPB, VARS1, VARS2, VASH2, VASP, VAT1, VAV1, VAV2, VAV3,
VAV3-AS1, VAX2, VBP1, VCAN, VCF1, VCF2, VCL, VCP, VCPIP1, VCPKMT, VDAC1, VDAC1P9, VDAC2, VDAC3, VDR, VEGFA, VEGFB, VEPH1, VESTAR, VEZF1, VEZT, VGF, VGLL1, VGLL3, VGLL4,
VHL, VIL1, VILL, VIM, VIM-AS1, VIPAS39, VIPR1, VIRMA, VIRMA-DT, VKORC1, VKORC1L1, VLDLR, VLDLR-AS1, VMA12, VMA21, VMAC, VMP1, VN1R13P, VN1R2, VN1R20P, VN1R28P, VN1R34P, VN1R38P, VN1R66P, VNN2,
VNN3P, VOPP1, VPREB1, VPREB3, VPS11, VPS13A, VPS13A-AS1, VPS13B, VPS13B-DT, VPS13C, VPS13D, VPS16, VPS18, VPS25, VPS26A, VPS26B, VPS26C, VPS28, VPS29, VPS33A, VPS33B, VPS33B-DT, VPS35, VPS35L, VPS36,
VPS37A, VPS37B, VPS37C, VPS37D, VPS39, VPS41, VPS45, VPS4A, VPS4B, VPS50, VPS51, VPS52, VPS53, VPS54, VPS72, VPS8, VPS9D1, VPS9D1-AS1, VRK1, VRK2, VRK3, VRTN, VSIG1, VSIG10, VSIR,
VSNL1, VSTM2A, VSTM2L, VTA1, VTI1A, VTI1B, VTN, VTRNA1-1, VTRNA1-2, VTRNA1-3, VWA3A, VWA3B, VWA5A, VWA5B1, VWA5B2, VWA7, VWA8, VWA8-AS1, VWC2L, VWCE, VWDE, VXN, WAC, WAPL, WAPL-DT,
WARS1, WARS2, WARS2-AS1, WAS, WASF1, WASF2, WASF3, WASH3P, WASHC2A, WASHC2C, WASHC2FP, WASHC3, WASHC4, WASHC5, WASHC5-AS1, WASL, WASL-DT, WBP1, WBP11, WBP2, WBP2NL, WBP4, WDCP, WDFY1, WDFY2,
WDFY3, WDFY3-AS2, WDFY4, WDHD1, WDPCP, WDR1, WDR11, WDR11-DT, WDR12, WDR13, WDR17, WDR18, WDR19, WDR20, WDR24, WDR25, WDR26, WDR27, WDR3, WDR31, WDR33, WDR35, WDR35-DT, WDR36, WDR37,
WDR38, WDR4, WDR41, WDR43, WDR44, WDR45, WDR45B, WDR46, WDR47, WDR48, WDR5, WDR53, WDR54, WDR55, WDR59, WDR5B, WDR5B-DT, WDR6, WDR62, WDR7, WDR70, WDR73, WDR74, WDR75, WDR76,
WDR77, WDR81, WDR82, WDR83, WDR83OS, WDR86, WDR86-AS1, WDR87, WDR87BP, WDR89, WDR90, WDR93, WDSUB1, WDTC1, WEE1, WEE2-AS1, WFDC10B, WFDC2, WFDC21P, WFDC3, WFIKKN1, WFS1, WHAMM, WHR1, WHRN,
WIF1, WIPF1, WIPF2, WIPF3, WIPI1, WIPI2, WIZ, WNK1, WNK2, WNK4, WNT1, WNT10A, WNT10B, WNT11, WNT2B, WNT4, WNT5B, WNT6, WNT7A, WNT9A, WRAP53, WRAP73, WRN, WRNIP1, WSB1,
WSB2, WSCD1, WT1, WT1-AS, WTAP, WTIP, WWC1, WWC2, WWOX, WWP1, WWP2, WWTR1, WWTR1-AS1, XAB2, XBP1, XIAP, XIST, XKR4-AS1, XKR6, XKR7, XKR9, XKRX, XNDC1N, XPC, XPNPEP1,
XPNPEP2, XPNPEP3, XPO1, XPO4, XPO5, XPO6, XPO7, XPOT, XPR1, XRCC1, XRCC2, XRCC3, XRCC4, XRCC5, XRCC6, XRN1, XRN2, XRRA1, XTBD1, XXYLT1, XXYLT1-AS1, XXYLT1-AS2, XYLB, XYLT1, XYLT2,
YAE1, YAE1-DT, YAF2, YAP1, YAP1-DT, YARS1, YARS2, YBEY, YBX1, YBX2, YBX3, YDJC, YEATS2, YEATS4, YIF1A, YIF1B, YIPF1, YIPF2, YIPF3, YIPF4, YIPF5, YIPF6, YJEFN3, YJU2, YJU2B,
YKT6, YLPM1, YME1L1, YOD1, YPEL1, YPEL2, YPEL3, YPEL3-DT, YPEL5, YRDC, YTHDC1, YTHDC2, YTHDF1, YTHDF2, YTHDF3, YWHAB, YWHAE, YWHAEP7, YWHAG, YWHAH, YWHAQ, YWHAZ, YY1, YY1AP1, Y_RNA,
Z82196.2, Z82214.1, Z82244.2, Z83839.2, Z83851.1, Z93241.1, Z93930.2, Z93930.3, Z94721.1, Z95114.4, Z96074.1, Z97198.1, Z97200.1, Z97653.1, Z98752.4, Z99572.1, Z99774.1, Z99943.1, ZAP70, ZAR1L, ZBBX, ZBED11, ZBED3, ZBED3-AS1, ZBED4,
ZBED5, ZBED5-AS1, ZBED6, ZBED8, ZBED8L, ZBP1, ZBTB1, ZBTB10, ZBTB11, ZBTB11-AS1, ZBTB12, ZBTB14, ZBTB16, ZBTB17, ZBTB18, ZBTB2, ZBTB20, ZBTB20-AS4, ZBTB20-AS5, ZBTB21, ZBTB22, ZBTB24, ZBTB25, ZBTB26, ZBTB3,
ZBTB33, ZBTB34, ZBTB35, ZBTB37, ZBTB38, ZBTB39, ZBTB4, ZBTB40, ZBTB41, ZBTB42, ZBTB43, ZBTB44, ZBTB44-DT, ZBTB45, ZBTB48, ZBTB49, ZBTB5, ZBTB6, ZBTB7A, ZBTB7B, ZBTB8A, ZBTB9, ZC2HC1A, ZC2HC1C, ZC3H10,
ZC3H11A, ZC3H12A, ZC3H12D, ZC3H13, ZC3H14, ZC3H15, ZC3H18, ZC3H3, ZC3H4, ZC3H6, ZC3H7A, ZC3H7B, ZC3H8, ZC3HAV1, ZC3HC1, ZC4H2, ZCCHC10, ZCCHC12, ZCCHC14, ZCCHC17, ZCCHC18, ZCCHC2, ZCCHC24, ZCCHC4, ZCCHC7,
ZCCHC8, ZCCHC9, ZCRB1, ZCWPW1, ZCWPW2, ZDHHC1, ZDHHC12, ZDHHC13, ZDHHC14, ZDHHC16, ZDHHC17, ZDHHC18, ZDHHC2, ZDHHC20, ZDHHC20P1, ZDHHC21, ZDHHC23, ZDHHC3, ZDHHC4, ZDHHC5, ZDHHC6, ZDHHC7, ZDHHC8, ZDHHC8BP, ZDHHC9,
ZEB1, ZEB1-AS1, ZEB2, ZEB2-AS1, ZER1, ZFAND1, ZFAND2A, ZFAND2A-DT, ZFAND2B, ZFAND3, ZFAND3-DT, ZFAND4, ZFAND5, ZFAND6, ZFAS1, ZFAT, ZFC3H1, ZFHX2, ZFHX3, ZFHX3-AS1, ZFHX4, ZFP1, ZFP14, ZFP3-DT, ZFP30,
ZFP36, ZFP36L1, ZFP36L2, ZFP37, ZFP42, ZFP57, ZFP62, ZFP64, ZFP69, ZFP69B, ZFP82, ZFP90, ZFP91, ZFPL1, ZFPM1, ZFPM2, ZFR, ZFTA, ZFTRAF1, ZFX, ZFX-AS1, ZFYVE1, ZFYVE16, ZFYVE19, ZFYVE21,
ZFYVE26, ZFYVE27, ZFYVE28, ZFYVE9, ZG16B, ZGPAT, ZGRF1, ZHX1, ZHX1-C8orf76, ZHX2, ZHX3, ZIC1, ZIC2, ZIC4, ZIC5, ZIK1, ZKSCAN1, ZKSCAN2, ZKSCAN2-DT, ZKSCAN3, ZKSCAN4, ZKSCAN5, ZKSCAN8, ZMAT1, ZMAT2,
ZMAT3, ZMAT5, ZMIZ1, ZMIZ1-AS1, ZMIZ2, ZMPSTE24, ZMYM1, ZMYM2, ZMYM3, ZMYM4, ZMYM4-AS1, ZMYM5, ZMYM6, ZMYND10, ZMYND11, ZMYND12, ZMYND19, ZMYND8, ZNF10, ZNF101, ZNF106, ZNF112, ZNF114, ZNF12, ZNF121,
ZNF133, ZNF134, ZNF136, ZNF138, ZNF140, ZNF141, ZNF142, ZNF143, ZNF143-AS1, ZNF146, ZNF148, ZNF154, ZNF155, ZNF160, ZNF165, ZNF169, ZNF17, ZNF174, ZNF175, ZNF18, ZNF180, ZNF181, ZNF182, ZNF184, ZNF185,
ZNF189, ZNF19, ZNF195, ZNF2, ZNF20, ZNF200, ZNF202, ZNF207, ZNF211, ZNF212, ZNF213, ZNF213-AS1, ZNF214, ZNF215, ZNF217, ZNF219, ZNF22-AS1, ZNF221, ZNF223, ZNF224, ZNF225, ZNF225-AS1, ZNF226, ZNF227, ZNF23,
ZNF230, ZNF230-DT, ZNF232, ZNF232-AS1, ZNF233, ZNF234, ZNF235, ZNF236, ZNF236-DT, ZNF239, ZNF24, ZNF248, ZNF25, ZNF25-DT, ZNF250, ZNF251, ZNF252P, ZNF252P-AS1, ZNF254, ZNF256, ZNF26, ZNF260, ZNF263, ZNF264, ZNF266,
ZNF267, ZNF268, ZNF271P, ZNF274, ZNF276, ZNF276-AS1, ZNF277, ZNF28, ZNF280C, ZNF280D, ZNF281, ZNF282, ZNF283, ZNF284, ZNF285, ZNF286A, ZNF286B, ZNF287, ZNF292, ZNF296, ZNF29P, ZNF3, ZNF30, ZNF302, ZNF304,
ZNF316, ZNF317, ZNF318, ZNF319, ZNF320, ZNF321P, ZNF322, ZNF324, ZNF324B, ZNF326, ZNF329, ZNF331, ZNF333, ZNF335, ZNF337, ZNF337-AS1, ZNF33A, ZNF33B, ZNF34, ZNF341, ZNF341-AS1, ZNF343, ZNF345, ZNF346, ZNF347,
ZNF35, ZNF350, ZNF354A, ZNF354B, ZNF354C, ZNF365, ZNF366, ZNF367, ZNF37A, ZNF37BP, ZNF37CP, ZNF382, ZNF383, ZNF384, ZNF385A, ZNF385B, ZNF391, ZNF394, ZNF395, ZNF396, ZNF397, ZNF398, ZNF407, ZNF407-AS1, ZNF408,
ZNF410, ZNF414, ZNF416, ZNF417, ZNF418, ZNF419, ZNF420, ZNF423, ZNF425, ZNF426, ZNF426-DT, ZNF428, ZNF43, ZNF431, ZNF432, ZNF433, ZNF433-AS1, ZNF436, ZNF436-AS1, ZNF438, ZNF440, ZNF441, ZNF442, ZNF443, ZNF444,
ZNF445, ZNF446, ZNF449, ZNF45, ZNF451, ZNF460, ZNF460-AS1, ZNF461, ZNF462, ZNF467, ZNF470, ZNF471, ZNF473, ZNF474, ZNF475, ZNF48, ZNF484, ZNF485, ZNF487, ZNF490, ZNF491, ZNF493, ZNF496, ZNF497, ZNF500,
ZNF501, ZNF503, ZNF503-AS1, ZNF503-AS2, ZNF507, ZNF510, ZNF511, ZNF511-PRAP1, ZNF512B, ZNF513, ZNF514, ZNF516, ZNF516-DT, ZNF517, ZNF518A, ZNF519, ZNF521, ZNF524, ZNF525, ZNF526, ZNF527, ZNF529, ZNF529-AS1, ZNF530, ZNF532,
ZNF536, ZNF540, ZNF541, ZNF543, ZNF544, ZNF546, ZNF547, ZNF548, ZNF549, ZNF550, ZNF552, ZNF554, ZNF555, ZNF556, ZNF557, ZNF558, ZNF559, ZNF559-ZNF177, ZNF561, ZNF561-AS1, ZNF562, ZNF563, ZNF564, ZNF565, ZNF566,
ZNF566-AS1, ZNF567, ZNF568, ZNF569, ZNF56P, ZNF57, ZNF570, ZNF571, ZNF572, ZNF573, ZNF574, ZNF575, ZNF576, ZNF577, ZNF578, ZNF579, ZNF580, ZNF581, ZNF582, ZNF582-DT, ZNF583, ZNF584, ZNF585A, ZNF585B, ZNF586,
ZNF587, ZNF587B, ZNF589, ZNF592, ZNF593, ZNF594, ZNF594-DT, ZNF596, ZNF598, ZNF599, ZNF600, ZNF605, ZNF606, ZNF606-AS1, ZNF607, ZNF608, ZNF609, ZNF610, ZNF611, ZNF613, ZNF614, ZNF615, ZNF616, ZNF619, ZNF620,
ZNF621, ZNF622, ZNF623, ZNF624, ZNF627, ZNF628, ZNF629, ZNF638, ZNF639, ZNF641, ZNF644, ZNF646, ZNF649, ZNF649-AS1, ZNF652, ZNF652-AS1, ZNF653, ZNF654, ZNF655, ZNF658, ZNF664, ZNF665, ZNF667, ZNF667-AS1, ZNF668,
ZNF669, ZNF670, ZNF670-ZNF695, ZNF671, ZNF672, ZNF674, ZNF674-AS1, ZNF678, ZNF680, ZNF681, ZNF682, ZNF684, ZNF687, ZNF687-AS1, ZNF688, ZNF689, ZNF691, ZNF691-DT, ZNF692, ZNF692-DT, ZNF696, ZNF697, ZNF699, ZNF7, ZNF70,
ZNF700, ZNF701, ZNF702P, ZNF703, ZNF704, ZNF706, ZNF708, ZNF709, ZNF710, ZNF711, ZNF713, ZNF714, ZNF721, ZNF724, ZNF726, ZNF736, ZNF74, ZNF740, ZNF746, ZNF747, ZNF747-DT, ZNF749, ZNF75D, ZNF76, ZNF761,
ZNF763, ZNF764, ZNF766, ZNF767P, ZNF768, ZNF77, ZNF770, ZNF771, ZNF773, ZNF774, ZNF775, ZNF775-AS1, ZNF776, ZNF777, ZNF778, ZNF778-DT, ZNF780A, ZNF781, ZNF782, ZNF783, ZNF784, ZNF785, ZNF786, ZNF787, ZNF789,
ZNF79, ZNF790, ZNF790-AS1, ZNF791, ZNF792, ZNF793, ZNF793-AS1, ZNF799, ZNF8, ZNF8-DT, ZNF8-ERVK3-1, ZNF800, ZNF804A, ZNF805, ZNF808, ZNF81, ZNF813, ZNF814, ZNF818P, ZNF821, ZNF823, ZNF827, ZNF829, ZNF83, ZNF830,
ZNF831, ZNF833P, ZNF836, ZNF837, ZNF839, ZNF84, ZNF84-DT, ZNF843, ZNF844, ZNF845, ZNF85, ZNF852, ZNF860, ZNF862, ZNF865, ZNF875, ZNF878, ZNF879, ZNF888, ZNF891, ZNF892, ZNF90, ZNF91, ZNF92, ZNF99,
ZNFX1, ZNG1B, ZNG1E, ZNG1F, ZNHIT1, ZNHIT2, ZNHIT3, ZNHIT6, ZNRD2, ZNRF1, ZNRF2, ZNRF3, ZNRF3-AS1, ZP1, ZP3, ZPBP, ZPR1, ZRANB2, ZRANB2-DT, ZRANB3, ZRSR2, ZSCAN10, ZSCAN12, ZSCAN16, ZSCAN16-AS1,
ZSCAN18, ZSCAN2, ZSCAN20, ZSCAN21, ZSCAN22, ZSCAN23, ZSCAN25, ZSCAN26, ZSCAN29, ZSCAN30, ZSCAN31, ZSCAN32, ZSCAN5A, ZSCAN5A-AS1, ZSCAN9, ZSWIM2, ZSWIM3, ZSWIM4, ZSWIM5, ZSWIM6, ZSWIM7, ZSWIM8, ZSWIM9, ZUP1, ZW10,
ZWILCH, ZWINT, ZXDA, ZXDB, ZXDC, ZYX, ZZEF1, ZZZ3
